molecular condensate scaffold activity
Xenopus tropicalis, Gene Ontology annotations

Binding and bringing together two or more macromolecules in contact, permitting those molecules to organize as a molecular condensate.

Identifier: GO:0140693
Synonyms: phase separation nucleation activity; phase separation nucleator activity
Parent terms: is a protein-macromolecule adaptor activity
Aspect: molecular function
Evidence codes: IBA biological aspect of ancestor; ISS sequence or structural similarity

Genes annotated directly (5):
- alkbh5 (alkB homolog 5, RNA demethylase): enables, ISS
- cdca2 (cell division cycle associated 2): enables, IBA
- fmr1 (fragile X messenger ribonucleoprotein 1): enables, ISS
- g3bp2 (G3BP stress granule assembly factor 2): enables, IBA
- mki67 (marker of proliferation Ki-67): enables, IBA
